Gene set: TG(15:0/20:3(5Z,8Z,11Z)/20:5(5Z,8Z,11Z,14Z,17Z))
Species: Homo sapiens
Database: Harmonizome dataset HMDB Metabolites of Enzymes
Link: http://www.hmdb.ca/metabolites/HMDB43333
Set type: metabolite
Association: protein-metabolite associations by manual literature curation
Measurement: association by literature curation

Genes (34):
- APOA1 (apolipoprotein A1)
- APOA4 (apolipoprotein A4)
- APOA5 (apolipoprotein A5)
- APOB (apolipoprotein B)
- APOC3 (apolipoprotein C3)
- APOE (apolipoprotein E)
- CD36 (CD36 molecule (CD36 blood group))
- CEL (carboxyl ester lipase)
- CES1 (carboxylesterase 1)
- CETP (cholesteryl ester transfer protein)
- CPT1A (carnitine palmitoyltransferase 1A)
- CPT1B (carnitine palmitoyltransferase 1B)
- CPT2 (carnitine palmitoyltransferase 2)
- DGAT1 (diacylglycerol O-acyltransferase 1)
- DGAT2 (diacylglycerol O-acyltransferase 2)
- LIPA (lipase A, lysosomal acid type)
- LIPC (lipase C, hepatic type)
- LIPE (lipase E, hormone sensitive type)
- LIPF (lipase F, gastric type)
- LIPG (lipase G, endothelial type)
- LPL (lipoprotein lipase)
- MGLL (monoglyceride lipase)
- MOGAT1 (monoacylglycerol O-acyltransferase 1)
- MOGAT2 (monoacylglycerol O-acyltransferase 2)
- MOGAT3 (monoacylglycerol O-acyltransferase 3)
- MTTP (microsomal triglyceride transfer protein)
- P4HB (prolyl 4-hydroxylase subunit beta)
- PLB1 (phospholipase B1)
- PNLIP (pancreatic lipase)
- PNLIPRP1 (pancreatic lipase related protein 1)
- PNLIPRP2 (pancreatic lipase related protein 2 (gene/pseudogene))
- PNPLA3 (patatin like domain 3, 1-acylglycerol-3-phosphate O-acyltransferase)
- PNPLA4 (patatin like domain 4, phospholipase and triacylglycerol lipase)
- SLC27A1 (solute carrier family 27 member 1)
